Organism: Homo sapiens
Source: Gene Ontology annotations
Aspect: biological process
Evidence codes: IBA biological aspect of ancestor; IDA direct assay; IEA electronic annotation; IMP mutant phenotype

Genes annotated directly (8):
- NALF1 (NALCN channel auxiliary factor 1): involved in, IDA PMID:34929720
- UNC80 (unc-80 subunit of NALCN channel complex): involved in, IDA PMID:34929720; IBA
- FGF12 (fibroblast growth factor 12): involved in, IMP PMID:27164707
- MTNR1B (melatonin receptor 1B): involved in, IEA
- FMR1 (fragile X messenger ribonucleoprotein 1): involved in, IDA PMID:25561520
- TRPA1 (transient receptor potential cation channel subfamily A member 1): involved in, IEA
- UNC79 (unc-79 subunit of NALCN channel complex): involved in, IDA PMID:34929720
- NALCN (sodium leak channel, non-selective): involved in, IDA PMID:34929720

Complexes and other annotated entities (1):
- NALCN channelosome complex: involved in, IDA PMID:34929720

Further genes annotated to more specific terms (2):
- GBA1 (glucosylceramidase beta 1)
- NPY2R (neuropeptide Y receptor Y2)

GO term: regulation of neuronal action potential
Any process that modulates the frequency, rate or extent of action potential creation, propagation or termination in a neuron. This typically occurs via modulation of the activity or expression of voltage-gated ion channels.
Identifier: GO:0098908
Parent terms: is a regulation of transmission of nerve impulse; is a regulation of action potential
Regulates: regulates neuronal action potential
Child terms with annotated genes: negative regulation of neuronal action potential (1); positive regulation of neuronal action potential (1)
